chemical compound accumulation: increased (14-demethyllanosterol)
Saccharomyces cerevisiae S288C, Saccharomyces Genome Database phenotype annotations

Parent terms: is a chemical compound accumulation: increased

Genes whose perturbation gives this phenotype (1):
- ERG25 (methylsterol monooxygenase): null, classical genetics, accumulation of 4,4-dimethylzymosterol and other C-4,4-dimethylsterols PMID:8552601
